Organism: Macaca mulatta
Source: Gene Ontology annotations
Aspect: biological process
Evidence codes: IEA electronic annotation

Genes annotated directly: involved in, IEA (16):
ADAM10 APOE BIN1 CHRNA7 CLU GDPD5 GGA3 IGF1 PIN1 PRNP ROCK1 RTN1 RTN2 RTN3 RTN4 SORL1

GO term: negative regulation of amyloid-beta formation
Any process that stops, prevents or reduces the frequency, rate or extent of amyloid-beta formation.
Identifier: GO:1902430
Synonyms: down regulation of beta-amyloid formation; down-regulation of beta-amyloid formation; downregulation of beta-amyloid formation; negative regulation of beta-amyloid formation
Parent terms: is a regulation of amyloid-beta formation; is a negative regulation of amyloid precursor protein catabolic process
Regulates: negatively regulates amyloid-beta formation
